plasmalogen biosynthesis
Homo sapiens, Biocyc, Enrichment Map gene sets

Identifier: PWY-7782

Genes (15):
AGPS SELENOI PCYT1B AGPAT1 PEDS1 ETNK2 CEPT1 FAR2 PCYT2 FAR1 GNPAT CHKB ETNK1 PCYT1A CHKA
